Set: PMC4002480-pone.0095987.s003.xlsx-Extra-Nuclear E Regulated Genes-Down Regulated With Estrogen
Species: Homo sapiens
Database: Enrichr library Rummagene signatures
Study: PMC4002480
Set type: gene sets mined from supplementary tables of open-access papers
Resource: https://rummagene.com/

Labelled down (666):
MSLN, SPTLC2, FUOM, FGD1, LRRK1, TRIM28, SLC25A35, ZNF609, PI4KA, CYP26C1, PAWR, HPS4, PEX1, ZNF496, ZC3H13, RAB27B, TOP3B, PEX6, PNPLA6, CXCL5, SPRY2, MARK2, RHD, CMTM3, PLD3,
GPR37, CYB5R3, STOML1, ANKEF1, MICOS13, MYL9, SIRT2, RPUSD3, PGGHG, THBS1, RASA4B, ZGPAT, POMT2, DDX11, ZNF716, PLPPR2, PLOD3, MTCH1, GALNT3, ZCCHC12, GAB4, PCNX3, MGP, SLC35E2B, PCBD1,
HOMER3, ABL1, NDOR1, POU4F1, TRIM68, MTO1, CGAS, MEOX2, CDK11A, ARHGDIB, NAA10, BASP1, THNSL2, ENTR1, FASN, EGFL7, EEF2KMT, TYK2, CCNJ, FCSK, PPP2R3B, CLDN20, RASA4, ZNF473, EHMT2,
OLFML2B, SLC32A1, AFAP1, KCND3, ARHGDIA, ANO8, CCDC81, FAT4, KLHL6, CYFIP2, MLF2, PMS1, CYBA, KLHDC4, PEA15, TOR4A, TMEM63A, TENT5C, PRR14, ZNF692, CAMSAP2, TECPR2, UNG, AMMECR1L, ZNF562,
PNPO, MORN1, E2F1, PIK3CA, ZNF726, TMED3, ABCB6, NELFB, CPED1, NIPAL4, GPR88, AGER, POLR3E, MLYCD, MRPL2, CDH8, ZMAT1, TRAP1, RHCE, MAPRE3, ARL2, NDNF, TBX20, MCAT, SNPH,
ALMS1, COL7A1, BSG, AGO3, DNAJC27, IGDCC4, SKP2, PRKCSH, TMEM11, IDUA, ADRB1, MRPL4, TBL3, F2R, PHYKPL, GREB1L, NEURL4, RTKN2, ALG10, GBP2, FADS2, TRIM3, SKIC2, ZNF708, TST,
ACLY, CALCRL, KCTD8, VWDE, RGMA, RANGAP1, UBAC2, TP53I13, TIGAR, MAP1LC3A, PCDHGC5, CDK5RAP3, FBN2, CGREF1, IDH3G, ZC3H3, MYH7B, COBLL1, UNC45A, PKN3, MRPL28, FHIP2B, HFE, SERP2, GRIA4,
TMEM205, CACNA1A, DEDD, AP2M1, SF1, MPST, PGAP1, KLC3, KCNH1, KIRREL3, CDK11B, SH3TC2, CTSF, CENATAC, MCOLN1, KISS1, FANCG, SLC35E2A, USP53, CRELD1, CLOCK, RPS14, TIMM13, TNRC6C, CASP2,
SLC39A5, MEGF6, CCDC190, KHDC1, RHBDF1, SPEG, ADGRL1, TCHH, ST8SIA1, TMTC1, CRIP2, CNN2, OPA3, FAM3A, CEP170B, OSBP, ATG2A, GRN, SERAC1, SDF2L1, AKAP9, RPS19BP1, RTN4, PISD, PTEN,
ZNF728, D2HGDH, KDM5B, TUBGCP6, DDR1, MDM2, ASXL2, NUP153, SVEP1, EOMES, SELENOW, ACAD10, EPOR, ADAT3, PCIF1, CCDC186, ATP8A1, HDAC10, ZNF732, SYDE1, TPGS1, TUBB6, PSAP, ADAMTS13, RETREG3,
KLHL22, CCDC57, ACOT11, CYB5R1, WRNIP1, ARSA, COL14A1, KCNS1, CENPT, TECTA, SLC25A34, ZNF471, CD300LG, KHDC1L, ZNF266, CAMTA2, MPND, CPT1C, ZNF804A, DDX11L8, STARD9, DDX12P, DTX3, LAMB2, TSTD2,
PNPLA8, R3HDM4, CPNE1, CAPNS1, ISL1, AVL9, DBN1, MMP12, HSPA4L, CARM1, ANXA6, ZNF880, LMNB2, GREM2, CEP78, DYNLL1, MROH1, ATF7, GARRE1, PPDPF, ZNF597, CAPN10, CHST5, NT5DC2, DPH7,
FANCB, IL18BP, SDF4, GTF2A1, ZNF490, GGA3, FAM110A, KRT5, PLEKHG1, ACAP3, ABHD4, WDR18, TRMT1, TMEM175, TMEM130, BICRAL, EPHA7, MYPOP, SNX27, UBA1, ZNF561, COL24A1, SYNGR2, RPL18A, COL12A1,
TMEM108, DCAF1, HHIPL1, USP54, KRT84, APC, ATL1, TUBA1B, NUDT18, DISC1, CHD5, DTYMK, BICRA, VLDLR, HBP1, P2RY1, PLXNB2, LHPP, ZNF771, MAP3K10, FRAS1, ZNF595, UBN2, SAMD4B, FAM86B2,
FBXO10, FSD1, MRPS12, ST8SIA4, MSTO1, STK25, FAAP20, ZNF718, LIMS2, MIB2, KATNIP, RANBP10, CSPG4, ZCCHC18, AMDHD2, FLACC1, NF2, GRAMD1A, NAA40, DNAJB2, TSACC, SLFNL1, LUC7L, RMND5B, IKZF5,
CTU1, SCRN2, COL8A1, DNAJC4, POLR2I, ZNF775, MZT2A, ZNF628, PRADC1, ESYT1, MTFP1, ATXN2L, ERI3, UAP1, TTC21B, RGS20, ODAPH, ZNF117, KIF18B, SCARF2, NFRKB, TBC1D22A, SIX5, PID1, CHERP,
SLC1A3, SRM, SELENOM, CCDC85A, CEP97, PARP16, FAAP24, A1BG, STK11IP, WDR90, PILRB, WEE1, MTLN, FOXRED1, COMMD4, ATN1, INPPL1, PRPF8, DNAJC6, FBRS, KIAA1958, PRKAB1, SGSH, KLHL36, SPPL2B,
ZNF341, HYOU1, XRCC3, LTB4R2, DISP2, STPG3, ZFPM2, BOK, RTTN, USP38, KRTCAP3, ILF3, SLC33A2, DPM2, ATP1A1, SLC75A1, NIPAL1, DHCR24, SLC28A2, GBP3, CCNO, PRICKLE1, AMIGO1, ASB16, HNRNPL,
EML3, ZNF8, MACROD1, FAM186B, CCDC61, CHST6, SDR39U1, TMEM185A, YIPF3, ALG3, MZT2B, ADAMTSL4, THOC6, MYH2, ZNF76, PLEKHH3, RPLP1, ITGA3, PPOX, HAUS7, EXOC8, RHOJ, MED7, RNF217, RICTOR,
PNKP, COG8, ARHGAP1, TYRP1, RXYLT1, EIF4G1, PIAS1, ACSM4, PDE1B, EHMT1, TOX, PIDD1, PRAF2, ZFAT, POM121B, SEMA3E, FAM174C, TAGLN2, DPP7, CCDC85B, HCFC2, POC5, GBP1, MRC2, KLHL42,
KICS2, MAGI3, SHROOM1, LIPE, NADK2, LACTB, INSM2, ASPHD1, SH3RF2, B9D1, PTCHD4, TROAP, KRI1, ZNF652, LOXL2, NCKAP5L, RNF43, TRMT2A, PHPT1, MANBA, CHTF18, BRAT1, ZNF280D, SNRNP70, SCRIB,
TRAPPC8, LASP1, SLC35C1, KIF13B, PGAP2, SOX13, ARHGAP12, SIAH1, ZIC5, TMED8, RNF166, DPPA3, JPH1, GLI2, FBXO38, ZNHIT2, NOSIP, LRRCC1, DDI2, FBP2, MARVELD3, SLC16A9, MCM7, MINK1, PACS2,
GNAO1, FPGS, POC1B-GALNT4, PRKAA2, ZNF507, LRTM3, ARHGEF5, PDIK1L, TAF1C, INTS1, COQ8B, LMO7, RNPEPL1, ZNF622, ZKSCAN5, DYRK3, SDK1, CCDC142, TMEM94, ALG10B, FAM222B, AP1M1, CALHM5, MAGED1, RSRP1,
ADCY2, TMPRSS9, KMT2A, ALKBH6, NFIC, PARD6A, PPP1R16A, CCDC89, NAPEPLD, HRCT1, ZNF90, BRD2, EPHA5, KIAA0825, DOCK3, MTA1, RNF139, NDUFS7, SEMA3D, ACTA2, CXCL6, MED30, P4HTM, SCN2B, ARHGAP17,
LLGL1, CROCC, MAMDC4, NUP62CL, GALNT4, LRSAM1, PDF, LIG1, NYNRIN, BCAM, NONO, FAM86B1, POLR1A, TMPRSS5, PEPD, PDLIM7, AMOT, POM121C, ACTC1, PPFIBP2, PROSER3, TSPAN2, LYPD6, CRYAB, EEFSEC,
DOK3, LSAMP, PRRC2B, ASAP3, SACS, CMBL, GASK1B, LENG8, COTL1, PDE6A, CLASRP, MAP4K2, EIF2AK3, GAB2, SPHK2, NAV3, CDH4, ACAP1, SGF29, H2AX, ARHGEF25, PAFAH1B3, SLC27A4, VEGFB, CCP110,
ZNF248, MAN2C1, HEMK1, SLC26A1, TRIM71, ARMCX6, NLRP1, PIK3R4, KHNYN, HSPG2, SYNJ1, TBC1D16, HNRNPUL1, POM121, PRRC2A, INPP4B
